microRNA set: phosphoglycerate kinase activity (GO:0004618)
Species: Homo sapiens
Database: miEAA, GO Annotations indirect mature

microRNAs (63):
- hsa-let-7f-2-3p
- hsa-miR-1185-1-3p
- hsa-miR-1185-2-3p
- hsa-miR-125a-3p
- hsa-miR-1343-3p
- hsa-miR-141-3p
- hsa-miR-181a-2-3p
- hsa-miR-186-5p
- hsa-miR-18a-3p
- hsa-miR-1913
- hsa-miR-19a-3p
- hsa-miR-19b-3p
- hsa-miR-200a-3p
- hsa-miR-20a-5p
- hsa-miR-212-5p
- hsa-miR-27b-5p
- hsa-miR-3133
- hsa-miR-3185
- hsa-miR-3189-5p
- hsa-miR-324-3p
- hsa-miR-324-5p
- hsa-miR-3646
- hsa-miR-4286
- hsa-miR-4433a-5p
- hsa-miR-4433b-5p
- hsa-miR-4646-3p
- hsa-miR-4707-3p
- hsa-miR-4744
- hsa-miR-4757-5p
- hsa-miR-4758-3p
- hsa-miR-548ae-3p
- hsa-miR-548ah-3p
- hsa-miR-548aj-3p
- hsa-miR-548am-3p
- hsa-miR-548aq-3p
- hsa-miR-548at-5p
- hsa-miR-548az-5p
- hsa-miR-548b-3p
- hsa-miR-548c-3p
- hsa-miR-548e-5p
- hsa-miR-548j-3p
- hsa-miR-548n
- hsa-miR-548t-5p
- hsa-miR-548x-3p
- hsa-miR-5582-3p
- hsa-miR-5683
- hsa-miR-5699-5p
- hsa-miR-570-3p
- hsa-miR-610
- hsa-miR-619-5p
- hsa-miR-6506-5p
- hsa-miR-6507-3p
- hsa-miR-6509-3p
- hsa-miR-6742-3p
- hsa-miR-6744-3p
- hsa-miR-6783-3p
- hsa-miR-6835-3p
- hsa-miR-6838-3p
- hsa-miR-6845-3p
- hsa-miR-6852-5p
- hsa-miR-6878-3p
- hsa-miR-6882-3p
- hsa-miR-96-5p
